SOD1 (Saccharomyces cerevisiae): relations recorded in curated interaction databases

SOD1 interacts with CMD1 (IntAct/BioGRID) [PMID 11805837, 16554755]; COX17 (IntAct) [PMID 18787558]; FPR1 (IntAct/BioGRID) [PMID 11805837]; NAB2 (BioGRID) [PMID 19840948]; RPN1 (BioGRID) [PMID 18757749]; SSA1 (IntAct) [PMID 19536198]; SSA2 (IntAct) [PMID 19536198]; TOM1 (BioGRID) [PMID 27552055].
SOD1 is affected by copper(2+) (IntAct) [PMID 14681455, 24061560]; zinc(2+) (IntAct) [PMID 14681455, 24061560].